# calmodulin-dependent protein kinase activity (GO:0004683)

Organism: Caenorhabditis elegans
Source: WormEnrichr library Coexpression Predicted GO Molecular Function 2018
Set type: genes predicted for the term from their co-expression with genes already linked to it

Genes (186):
aat-5, abt-2, abts-3, ace-2, acr-5, acr-6, aex-3, amt-3, atgp-1, azin-1, best-23, cal-4, camt-1, cca-1, ccb-1, cccp-1, cdk-14, cest-26, cfi-1, cha-1, ckk-1, ckr-2, clip-1, cls-2, cpna-5,
crh-1, daf-2, daf-4, daf-8, dapk-1, dep-1, dgk-1, dkf-2, dlk-1, dnbp-1, dop-1, dop-2, dop-5, dop-6, dyn-1, eat-4, eat-6, egl-15, egl-19, egl-2, emb-8, exp-1, exp-2, F10E7.9, F21D12.3,
F25B5.5, fbxl-1, gap-1, gar-2, gbb-1, gbb-2, gem-1, gon-1, gon-2, gpa-3, gpa-7, gpcp-1, H10E21.5, hda-4, hif-1, ida-1, inx-1, inx-10, jnk-1, jun-1, K11H12.9, kcc-2, kcnl-1, kcnl-2, kin-2,
kin-29, klp-4, klu-2, kpc-1, kqt-2, kvs-3, let-756, lgc-31, lgc-39, lgc-50, lin-14, lin-18, lpin-1, M03C11.1, madd-2, mak-1, marc-5, mca-3, mdt-15, mef-2, mgl-2, mgl-3, mlk-1, mnk-1, mrp-1,
nac-3, ncx-4, nep-2, nkb-1, npr-14, npr-23, osm-3, par-1, pck-1, pde-1, pde-4, pde-6, pdfr-1, pef-1, pek-1, pezo-1, phkb-1, pitp-1, pkc-1, plc-1, plx-1, prk-1, ptl-1, ptp-3, R11F4.1,
rpm-1, saeg-1, sea-2, seb-3, sem-4, ser-3, ser-4, shk-1, shl-1, slo-1, slo-2, sma-9, snt-3, spsb-1, syd-1, T04C9.1, tat-2, tax-6, tba-5, tbc-14, tbc-17, tbc-8, tmc-1, tom-1, tpa-1,
tps-1, tps-2, trk-1, trp-1, trp-2, tub-2, twk-13, twk-7, ubc-8, unc-10, unc-103, unc-104, unc-13, unc-14, unc-16, unc-2, unc-31, unc-32, unc-36, unc-49, unc-53, unc-58, unc-68, unc-7, unc-73,
unc-77, unc-80, unc-82, unc-9, vab-10, vhp-1, Y65B4A.2, Y70G10A.3, Y92H12A.2, zfh-2, ztf-17
